mitotic cell cycle
Bos taurus, Gene Ontology annotations

Progression through the phases of the mitotic cell cycle, the most common eukaryotic cell cycle, which canonically comprises four successive phases called G1, S, G2, and M and includes replication of the genome and the subsequent segregation of chromosomes into daughter cells. In some variant cell cycles nuclear replication or nuclear division may not be followed by cell division, or G1 and G2 phases may be absent.

Identifier: GO:0000278
Parent terms: is a cell cycle
Child terms with annotated genes: endomitotic cell cycle (1); cell cycle comprising mitosis without cytokinesis (1); mitotic cell cycle process (304)
Aspect: biological process
Evidence codes: IBA biological aspect of ancestor; IEA electronic annotation; ISS sequence or structural similarity

Genes annotated directly (5):
- NEK9 (NIMA related kinase 9): involved in, IBA; IEA
- PLK1 (polo like kinase 1): involved in, ISS; IEA
- CENPE (centromere protein E): involved in, IBA; IEA
- ABRAXAS2 (abraxas 2, BRISC complex subunit): involved in, ISS; IEA
- SKA1 (spindle and kinetochore associated complex subunit 1): involved in, ISS; IBA

Genes annotated directly: involved in, IEA (32):
WAPL, CENPT, SNX33, GEM, KIF15, MIS12, NCAPD2, CENPC, SNX9, NRDE2, ZW10, WEE1, CENPW, DIS3L2, KIF18A, CUL3, FBXL7, XRCC2, AURKA, NEK4, KIF18B, SNX18, SETDB2, NEK2, RECQL5,
BAP1, WEE2, USP16, CEP250, EDNRA, PPP1R12A, PHF13

Genes annotated directly: involved in, IBA (39):
A0A3Q1MUD5, ANAPC10, ASPM, ATM, ATR, CENPF, CLTC, HASPIN, LOC112443216, LOC132343308, LOC526769, LOC782966, MCPH1, MYB, MYBL1, NEDD1, PPP2CA, PPP2CB, SKA2, SKA3, TUBA1A, TUBA1B, TUBA1C, TUBA1D, TUBA3E,
TUBA4A, TUBA8, TUBAL3, TUBB, TUBB2B, TUBB3, TUBB4A, TUBB4B, TUBB6, TUBE1, TUBG1, TUBG2, TUBGCP3, WDHD1

Genes annotated directly: involved in, ISS (4):
MASTL ARPP19 ENSA TBCD

Further genes annotated to more specific terms (277):
CHEK2, CNTROB, KIF2A, WAC, LOC101904477, DYNC1H1, MISP, RHOB, NOP53, LOC132345077, NSL1, PRICKLE1, CHMP4A, POLE, NCAPH, TACC2, ZFYVE26, BRCA2, CDT1, ECT2, CCNB2, TRIM71, NDEL1, STIL, LZTS2,
RASA1, UIMC1, EFHC1, BUB1, CTDP1, SPTBN1, WRAP73, NDC80, H3-5, FANCD2, UBE2A, TTK, CEP55, AKAP8L, KAT5, KIF20A, UBXN2B, CDC45, BRCA1, TACC1, PCNA, H3-3A, RFWD3, STAG2, NCAPG,
RACGAP1, TSNAX, G3MX00, CCND3, HTT, MAP10, ANK3, RHOC, GPSM2, BUB1B, SBDS, EPS8, ZFYVE19, BABAM1, BANF1, CEP57, CCNF, CCNJ, LSM14A, ANKRD53, KLHDC8B, CDK6, KPNB1, ZWILCH, E2F3,
A0A3Q1M588, AKAP8, NAA50, CHMP5, LATS1, BLM, SDE2, DNA2, A0A3Q1LMR9, ARHGEF2, PKHD1, SMC2, UBE2C, REEP4, LIG1, CENPA, TICRR, ILK, RAD9B, SPDL1, NIPBL, RAD17, CDC27, CKS1B, MRNIP,
RAN, NABP2, ARL3, HINFP, TBCE, VCP, CCND1, LOC780876, EML4, MITD1, CDK2, KIF3B, BIRC5, KIF11, KATNB1, MYC, KIF14, KNSTRN, SAPCD2, AFG2B, CDKN1A, MTMR3, CCNI2, FOXN3, TRIM39,
CKS2, CHAMP1, ZWINT, A0ACM8Q8X2, MCM3, CCNE2, SPICE1, CCNG1, MYH10, KDM8, INIP, ROCK1, CDK4, MZT1, BCCIP, KIF27, KIF3C, USP37, TRIP13, SPC25, NAE1, RTEL1, DCTN2, KNTC1, NUSAP1,
DYNLT1, H3-4, CHMP3, MTMR4, CHEK1, CDK10, E2F8, TIPIN, CCNE1, NUDC, ANAPC2, CCNG2, UNC119, ABRAXAS1, RAD51, USP26, CENPH, RTKN, NCAPG2, CCNA1, GJA1, TPR, CDK5RAP3, CEP126, TOPBP1,
CENPI, CCNB1, ATF2, VPS4A, NUP62, SPAG5, ENKD1, CHMP1B, CDC25A, SETD2, CCNA2, UBE2S, FZR1, LOC781224, SPDYA, KIFC1, NSFL1C, MCM6, MAPRE1, BRSK2, BABAM2, ANKLE2, CCNO, DCTN6, USH1C,
CHMP6, CACUL1, EML1, CLSPN, TAOK1, CFL1, CIT, SEH1L, SPAST, NDE1, TAOK3, GINS1, KIF22, PTPA, TPD52L1, NBN, CCDC61, LOC613345, ETAA1, PIM2, RPS6KB1, VPS4B, MAD1L1, SKP2, CHMP4C,
INTS3, PLK5, FBXL15, ESPL1, TACC3, LATS2, ACVR1B, H3-3D, CUL7, INCENP, NEK11, PDCD6IP, ARHGEF10, IST1, RINT1, FOXM1, BRCC3, SMC4, PAFAH1B1, CCDC86, TPX2, NCAPH2, RRS1, HDAC3, TEX14,
BUB3, CDK1, DTL, TAOK2, NABP1, PCNT, ROCK2, CCNB3, NES, MAP1S, EML3, CDC25C, PSRC1, DONSON, MAP9, CCND2, KIF2C, RHOA, RCC1, AURKB, TIMELESS, POLA1, CCNP, KIF4A, STAG1,
NCAPD3, CIB1
